Organism: Homo sapiens
Source: Harmonizome dataset HMDB Metabolites of Enzymes
Set type: metabolite
Association: protein-metabolite associations by manual literature curation
Measurement: association by literature curation

Genes (34):
APOA1 APOA4 APOA5 APOB APOC3 APOE CD36 CEL CES1 CETP CPT1A CPT1B CPT2 DGAT1 DGAT2 LIPA LIPC LIPE LIPF LIPG LPL MGLL MOGAT1 MOGAT2 MOGAT3
MTTP P4HB PLB1 PNLIP PNLIPRP1 PNLIPRP2 PNPLA3 PNPLA4 SLC27A1

Set: TG(20:0/22:6(4Z,7Z,10Z,13Z,16Z,19Z)/20:2n6)
Link: http://www.hmdb.ca/metabolites/HMDB46218
